Organism: Homo sapiens
Source: ChEA3 tissue library, ovary
Content: genes co-expressed with the factor in samples of this tissue

Co-expressed genes (300):
EID2, RPL12P38, PLPP6, RP11-61N20.3, NEFHP1, LDHBP2, NAP1L1P1, DORIP1, EIF3FP3, VN1R81P, RPL36AP15, HDAC2, EIF2S2P2, RPS4XP1, THAP12P1, RPL7AP34, CLNS1A, LRR1, MTND4P26, AKIRIN2, KRT8P22, AC006978.6, NAT1, PDCL3P4, RPS10P3,
HNRNPA1P43, RP11-302F12.2, AC124914.3, TSHR, USP9YP21, AP000580.1, RP11-39C10.1, RP11-438P9.1, DLX4, CA2, NKX2-1, OXTR, CNOT6LP1, HNRNPKP3, CDKN2A, AC105402.2, RPL5P22, RP11-206F17.2, GS1-21A4.2, NDUFB6, HSP90B3P, KPNA1, RPL17P20, ALG8, NPM1P48,
HNRNPCP8, CTC-451P13.1, RP11-1074O12.1, GPX1P2, ZNF507, TRIM58, POU4F1, MBIP, SETP3, RP11-81M19.3, RAB41, HNRNPA1P11, KRT8P24, EHBP1, LGALSL, TRHDE, SHMT1, SNRPFP1, HNRNPA1P13, RP11-118H4.1, RP11-529A4.7, RPS3AP39, GLYATL1, HNRNPA1P36, CTD-2073O6.1,
RPL12P14, PUM3, TTC1, RP11-42O15.2, FABP5P1, KRT18P47, LHX2, TFAP2A, NPM1P24, COX6CP8, HORMAD1, MTND4LP5, HMGN1P35, HSPA9P1, AL121657.4, RPL5P17, RP11-257I8.1, RPL5P18, HNRNPA1P73, TMA16P1, AC005776.1, AC006328.1, AC012005.2, CTAGE11P, RP11-83M16.3,
RP11-310H4.6, ETF1P1, SSR4P1, THAP12P2, RP11-85G20.2, RP11-332O19.2, FAM133CP, MTCO3P17, HOXA4, HIGD1C, CTA-415G2.2, NPM1P28, AADAT, RPS13P2, RP11-5A11.2, ZNF736P8Y, RP3-415N12.1, CYP3A7-CYP3A51P, POLR3C, AMDHD1, RFESD, BPIFA2, RP11-18B3.3, SETP14, BNIP3P29,
DDX27, MED7, AC092106.1, BTBD10P2, RP11-478B9.3, PTTG1, RPL23AP97, PPIAP3, AC138517.6, RPL41P2, RPL12P17, PRDM13, RP11-2G17.1, AC091654.7, SETP20, TUSC1, SEPTIN14P12, COX6A1P2, ZBTB26, SETP22, PPME1, RP13-93L13.1, CTD-2083E4.5, DYNLT2, RP11-34P1.2,
COPS3, RP1-152L7.5, ANKRD34B, SPIN2B, RPL21P32, DHFR, OR7E117P, PPATP1, RPL21P127, RP11-193I22.2, RP11-317B7.2, IL6STP1, GS1-184P14.2, RPL12P33, ENO1P4, SETP11, MTND1P34, HNRNPA1P37, SNX19P2, TERF1P1, RP11-529A4.12, RP1-273G13.1, HACD2, EXOSC3P1, RP11-204E4.4,
GALC, FABP5P7, RP6-24A23.6, MTND2P40, FARSBP1, MTND4P13, AGGF1P3, AC023128.2, MICOS10P3, CDCA3, RP11-107K17.2, AC007326.9, KRABD2, AC126544.4, MPHOSPH8, RP11-1217F2.9, LDHAP5, RP11-481A20.10, RP11-82H13.2, COX10, GLRXP3, GMEB1, OR4A14P, PHF13, CBX3P5,
AC009963.6, RP11-382N13.1, PIGB, HNRNPDP1, AC008984.6, EIF2S2P4, KRT8P9, SETSIP, CATSPERZ, GSX2, ASTE1, RAB4A, RPS7P14, RPL31P7, PCYOX1L, HMGN2P36, RP11-641D5.1, RP11-744D14.1, RPL17P26, SYNGR3, MTA3, MED6, TFPT, COIL, ZUP1,
KIF23, LIMA1, RPL12P4, HSPA8P4, RP5-928E24.4, LSMEM1, HOXA3, RP11-102M11.1, RP11-288C17.1, B3GAT2, MNAT1, RP11-56B16.2, RP11-365O16.5, DNAJC25-GNG10, SELENOV, RP1-34B20.4, TMEM178A, ALKBH1, TLK1P1, RPL31P58, AP000936.1, SLC16A14, PSMC4, MTHFD1, SAP30,
CALM2P4, ZFP30, RPS4XP2, RP11-324H7.1, RP11-22B10.3, CDK20, NDUFB9P2, RP11-420L9.2, LEAP2, TOMM20L, MIX23, RAB13, AC139103.1, RP11-50D9.1, HOXA5, DCAF13P3, PELI1, KRTAP4-1, RP4-641G12.4, RP11-252O18.3, RPL21P129, SRP54, SLC25A52, PSMA2P3, RPS4XP13,
DLL3, HSPA8P11, AMOTL2, EXOSC9, RLN2, CBR4, RP11-365D23.4, RP11-359H18.2, RP11-382H24.2, RP3-405J10.5, OTULINL, RP11-484D2.3, SKA2, BEX4, IL33R, DDX3Y, OARD1, PPP6C, TAS2R19, ERLEC1P1, SOWAHB, ATP5PF, ZCCHC9, RP11-927P21.5, MTND4LP30

Transcription factor: DMRTA1 (DMRT like family A1)
